Organism: Mus musculus
Source: singleCellBase
Tissue: Bladder

Markers, PMID 32460812 (4):
Cdh1 Epcam Krt19 Krt8

Cell type: Epithelial cells, Bladder
Papers: Single-cell RNA sequencing reveals the tumor microenvironment and facilitates strategic choices to circumvent treatment failure in a chemorefractory bladder cancer patient
